# ZHX1 (zinc fingers and homeoboxes 1)

Organism: Homo sapiens
Source: ChEA3 tissue library, lung
Content: genes co-expressed with the factor in samples of this tissue

Co-expressed genes (300):
RAD21, CPNE3, ZMYM4, STRN, TOP2B, ZC3H11A, THAP12, KIDINS220, APPL1, KIF5B, UBR3, UBE3A, ENAH, MIB1, RB1CC1, PCDHB5, TOPBP1, TRAPPC11, SF3B1, OXR1, ANKIB1, PBRM1, SMARCAD1, SP1, PDS5A,
SCYL2, CLTC, GABPA, TPR, MATR3, EEA1, MED13, RANBP2, LTN1, ZNF678, NUDT21, RYK, AKAP11, PARD3B, BCLAF1, SMAD5, NSD1, CHD4, DICER1, TRIP12, FAR1, CEP350, TSPYL5, DHX9, ATAD2,
EIF3E, EDEM3, ZNF510, MTMR2, LMBRD2, ANKRD17, CAMSAP2, ZBTB41, EIF4G2, RBM27, RC3H2, KIF1B, SCARB2, CHD8, OSBPL8, DESI2, ZFP91, CTNNB1, SMARCA5, SLK, FEM1B, BIVM-ERCC5, APC, TTC3, RABGAP1,
ECPAS, UHMK1, PI4K2B, PHF3, MANEA, PDIK1L, PUM2, UFL1, ZMYND11, EPC2, DOP1A, FUBP1, UBR5, KLHL23, NCOA2, RIF1, FNBP1L, SMC5, DPY19L4, TBL1XR1, ZMYM2, CAPRIN1, ZNF146, CSDE1, ARL5A,
DMRT2, CLOCK, RNF169, ZNF436, MSTN, SYNCRIP, GNAT3, TMEM123, SETD2, PIP4K2B, FAM20B, PTPN11, BAZ1B, DDX6, ZNF664, U2SURP, RAB3GAP2, EIF4B, APPBP2, CRYBG3, ETAA1, RBM12, SKIC3, CFAP97, TASOR,
ZBTB44, ZDHHC20, NUP133, ATXN7L3B, ANKRD50, KTN1, SCAF8, DLG1, PPP4R2, DNAJC13, MTX3, HS2ST1, ARFGEF2, MIER3, TMTC3, TRIP11, MMUT, BCAT1, TAS2R42, KCTD3, SPIN1, RAVER2, RAP2A, MAN1A2, TMX3,
SP3, CUL5, VEZF1, LRBA, MED23, VPS54, MAPK1, NUP50, ZFR, ROCK2, ZNF354C, ZBTB33, TLK2, FBXO11, CILK1, CHD6, PKP4, SLC30A9, PJA2, ZNF318, ZBTB6, SERBP1, ASH1L, SPECC1L, TBX3,
MED13L, HECTD1, B3GALT2, ARHGAP5, TMEM65, C5orf24, CLCN3, PARP1, UBR1, CBLN2, TGS1, KCNIP4, PANK3, SRP9, GTF2A1, DHX15, GPSM2, PIK3CA, CTPS2, VIRMA, ZFYVE9, NAA50, ZBTB39, DCTN4, USP9X,
RFC1, ZKSCAN8, RAD23B, MDN1, JRKL, TMEM181, MTR, APP, DEK, ARFGEF1, SOS1, NUP153, SPAST, HLTF, SEPTIN8, ATP13A3, KLHDC10, MTOR, DHX40, LATS1, ZBED6, CNOT1, JADE3, WDFY3, EFR3A,
PRR14L, TPP2, DCAF12L2, USP24, CDK6, OPA1, PRKCI, EPHA7, PTPRG, TEAD2, NOTCH2, TRIM2, ERBIN, DMXL1, RBM12B, BLTP1, TCF20, AFF4, POGK, RBAK, SUCO, KIAA1143, BBS10, ACAP2, DYRK1A,
RAB3GAP1, UBR2, ARHGEF12, PKN2, ZNF24, ZNF512B, CASD1, MFN1, MTSS1, BLTP2, BPTF, XPO1, GSK3B, TASOR2, UBTF, DYNC1LI2, LRATD2, USP1, ARHGAP21, KLHL12, MED14, TXNDC16, ADGRA3, RPS6KC1, PPP4R3A,
ANKRD46, ZNF197, NCKAP1, ZNF189, TCF12, MYO1B, ZNF518B, PHF20L1, STAG1, GTF2I, CD46, TAB2, ABCB10, RHOU, ARPP19, ARHGAP12, RANBP9, GNPDA2, GOPC, LAPTM4B, POLR2B, RAB6A, PGAP1, YES1, FRS2
